PMC4580625-pone.0138726.s006.xlsx-Immune Molecular modules-TCF12 Mod TCF12
Homo sapiens, Enrichr library Rummagene transcription factors

Study: PMC4580625
Set type: gene sets mined from supplementary tables of open-access papers
Resource: https://rummagene.com/

Genes (100):
- FUBP3 (far upstream element binding protein 3)
- MBNL2 (muscleblind like splicing regulator 2)
- CHD6 (chromodomain helicase DNA binding protein 6)
- PITRM1 (pitrilysin metallopeptidase 1)
- TCF12 (transcription factor 12)
- MBTPS1 (membrane bound transcription factor peptidase, site 1)
- NAA15 (N-alpha-acetyltransferase 15, NatA auxiliary subunit)
- OTUD4 (OTU deubiquitinase 4)
- PDXDC2P (pyridoxal dependent decarboxylase domain containing 2, pseudogene)
- MAN1A2 (mannosidase alpha class 1A member 2)
- RBM41 (RNA binding motif protein 41)
- HECTD1 (HECT domain E3 ubiquitin protein ligase 1)
- HMGXB3 (HMG-box containing 3)
- SKIC3 (SKI3 subunit of superkiller complex)
- AMER1 (APC membrane recruitment protein 1)
- DCAF17 (DDB1 and CUL4 associated factor 17)
- NNT (nicotinamide nucleotide transhydrogenase)
- TGFBRAP1 (transforming growth factor beta receptor associated protein 1)
- CHM (CHM Rab escort protein)
- FER (FER tyrosine kinase)
- KDM4C (lysine demethylase 4C)
- KDM2B (lysine demethylase 2B)
- SIK2 (salt inducible kinase 2)
- MTA1 (metastasis associated 1)
- PIGO (phosphatidylinositol glycan anchor biosynthesis class O)
- DDI2 (DDI proteasomal shuttling factor 2)
- CIZ1 (CDKN1A interacting zinc finger protein 1)
- DNAJC21 (DnaJ heat shock protein family (Hsp40) member C21)
- ZNF280D (zinc finger protein 280D)
- ESF1 (ESF1 nucleolar pre-rRNA processing protein)
- MATR3 (matrin 3)
- OPA1 (OPA1 mitochondrial dynamin like GTPase)
- LETM1 (leucine zipper and EF-hand containing transmembrane protein 1)
- TRIM44 (TRIM family member 44)
- HACE1 (HECT domain and ankyrin repeat containing E3 ubiquitin protein ligase 1)
- BDP1 (BDP1 general transcription factor IIIB subunit)
- PDXDC1 (pyridoxal dependent decarboxylase domain containing 1)
- MTIF2 (mitochondrial translational initiation factor 2)
- DHX33 (DEAH-box helicase 33)
- KTN1 (kinectin 1)
- SLC35B4 (solute carrier family 35 member B4)
- HCFC1 (host cell factor C1)
- FAM20B (FAM20B glycosaminoglycan xylosylkinase)
- SMPD4 (sphingomyelin phosphodiesterase 4)
- DIS3L (DIS3 like exosome 3'-5' exoribonuclease)
- SRFBP1 (serum response factor binding protein 1)
- ZC3H7B (zinc finger CCCH-type containing 7B)
- ANKRD13C (ankyrin repeat domain 13C)
- ARFGEF2 (ARF guanine nucleotide exchange factor 2)
- FBXO41 (F-box protein 41)
- RAD50 (RAD50 double strand break repair protein)
- SETD1A (SET domain containing 1A, histone lysine methyltransferase)
- CCDC91 (coiled-coil domain containing 91)
- UPRT (uracil phosphoribosyltransferase homolog)
- DNAJC11 (DnaJ heat shock protein family (Hsp40) member C11)
- SMARCAD1 (SNF2 related chromatin remodeling ATPase with DExD box 1)
- CUL5 (cullin 5)
- ICE2 (interactor of little elongation complex ELL subunit 2)
- ANGEL1 (angel homolog 1)
- TULP4 (TUB like protein 4)
- ASCC3 (activating signal cointegrator 1 complex subunit 3)
- ATG14 (autophagy related 14)
- LRIG2 (leucine rich repeats and immunoglobulin like domains 2)
- TRMT44 (tRNA methyltransferase 44 homolog)
- TANGO6 (transport and golgi organization 6 homolog)
- R3HDM1 (R3H domain containing 1)
- TBCK (TBC1 domain containing kinase)
- HACD2 (3-hydroxyacyl-CoA dehydratase 2)
- ZC3H14 (zinc finger CCCH-type containing 14)
- DLG1 (discs large MAGUK scaffold protein 1)
- PRDM15 (PR/SET domain 15)
- POLR3D (RNA polymerase III subunit D)
- RNMT (RNA guanine-7 methyltransferase)
- THOC2 (THO complex subunit 2)
- DLAT (dihydrolipoamide S-acetyltransferase)
- GUF1 (GTP binding elongation factor GUF1)
- SMC5 (structural maintenance of chromosomes 5)
- PDS5A (PDS5 cohesin associated factor A)
- UBE3A (ubiquitin protein ligase E3A)
- IPO9 (importin 9)
- ZNF664 (zinc finger protein 664)
- POLA1 (DNA polymerase alpha 1, catalytic subunit)
- ATR (ATR checkpoint kinase)
- PBRM1 (polybromo 1)
- SLC25A36 (solute carrier family 25 member 36)
- HAUS2 (HAUS augmin like complex subunit 2)
- CLOCK (clock circadian regulator)
- RBMX (RNA binding motif protein X-linked)
- XPO4 (exportin 4)
- GTF3C3 (general transcription factor IIIC subunit 3)
- CILK1 (ciliogenesis associated kinase 1)
- SS18 (SS18 subunit of BAF chromatin remodeling complex)
- TCERG1 (transcription elongation regulator 1)
- TRPM7 (transient receptor potential cation channel subfamily M member 7)
- NUCLEOLIN (nucleolin multifunctional protein)
- KIAA1191 (KIAA1191)
- INO80 (INO80 complex ATPase subunit)
- MYO9A (myosin IXA)
- DDX19A (DEAD-box helicase 19A)
- PANK3 (pantothenate kinase 3)
